Organism: Gallus gallus
Source: Gene Ontology annotations
Aspect: molecular function
Evidence codes: IBA biological aspect of ancestor; IEA electronic annotation

Genes annotated directly (2):
- SLC29A1 (solute carrier family 29 member 1): enables, IEA
- SLC28A3 (solute carrier family 28 member 3): enables, IBA; IEA

GO term: pyrimidine- and adenosine-specific:sodium symporter activity
Enables the transfer of a solute or solutes from one side of a membrane to the other according to the reaction: (pyrimidine nucleoside or adenosine)(out) + Na+(out) = (pyrimidine nucleoside or adenosine)(in) + Na+(in).
Identifier: GO:0015389
Parent terms: is a purine nucleobase transmembrane transporter activity; is a pyrimidine nucleobase transmembrane transporter activity; is a nucleoside:sodium symporter activity; is a nucleobase:monoatomic cation symporter activity
